Organism: Rattus norvegicus
Source: miEAA, GO Annotations indirect mature

microRNAs (2):
rno-miR-193b-3p, rno-miR-210-3p

microRNA set: erythrocyte differentiation (GO:0030218)
